# decreased cardiac muscle relaxation

Organism: Rattus norvegicus
Source: Rat Genome Database, Mammalian Phenotype annotations

inability or reduced ability of the cardiac/heart muscle to lengthen following contractions, often measured by dP/dt min

Genes whose perturbation gives this phenotype (1):
- Ttn (titin): PMID:27869827

Identifier: MP:0020419
Synonyms: decreased heart muscle relaxation; impaired cardiac muscle relaxation; impaired heart muscle relaxation
Parent terms: is a impaired muscle relaxation; is a abnormal cardiac muscle relaxation
